GO term: 23S rRNA pseudouridine(955/2504/2580) synthase activity
Species: Pseudomonas aeruginosa PAO1
Database: Gene Ontology annotations
Description: Catalysis of the reaction: uridine(955/2504/2580) in 23S rRNA = pseudouridine(955/2504/2580) in 23S rRNA.
Identifier: GO:0160141
Parent terms: is a rRNA pseudouridine synthase activity
Aspect: molecular function
Evidence codes: IEA electronic annotation

Genes annotated directly (1):
- rluC (ribosomal large subunit pseudouridine synthase C): enables, IEA
